Organism: Xenopus tropicalis
Source: Gene Ontology annotations
Aspect: biological process
Evidence codes: IEA electronic annotation

Genes annotated directly (1):
- srd5a3 (steroid 5 alpha-reductase 3): acts upstream of or within, IEA

GO term: polyprenol catabolic process
The chemical reactions and pathways resulting in the breakdown of polyprenols, prenols with more than 4 isoprenoid residues, which may be all-trans, or a mixture of cis and trans.
Identifier: GO:0016095
Synonyms: polyprenol breakdown; polyprenol catabolism; polyprenol degradation
Parent terms: is a isoprenoid catabolic process; is a polyprenol metabolic process; is a alcohol catabolic process
